Organism: Homo sapiens
Source: Enrichr library DisGeNET
Set type: genes associated with a disease
Resource: https://www.disgenet.org

Genes (11):
BGLAP DNM1L COMT COL1A2 GSTP1 TIMP2 TIMP1 AQP5 MFN1 FIS1 MMP13

Gene list: Dental Fluorosis, Acquired
